Organism: Homo sapiens
Source: ChEA3 tissue library, lung
Content: genes co-expressed with the factor in samples of this tissue

Co-expressed genes (300):
EIF3E, RAD21, MTMR2, YAP1, SEPTIN2, CEP57, EFR3A, RAD23B, PICALM, SYNCRIP, AP1AR, CUL5, ANKIB1, UFL1, ZHX1, NCBP2, THAP12, DSCC1, SERBP1, DYNC1LI2, NCKAP1, EPRS1, LMAN1, RYK, NUDCD1,
TMEM123, ERI2, ZFP91, SUN1, METAP1, IARS2, AC011290.5, CCDC112, MTNAP1, PTPN11, NFRKB, SRP9, RAB6A, UBE2E1, SPCS3, HARS2, SNRPGP15, RIMOC1, FAR1, ATAD2, FAM168A, WASHC5, EDEM3, DYNC1I2, PI4K2B,
DSG2, LMBRD2, SPIN1, RBM27, CD2AP, CDV3, SMARCAD1, RNMT, RASA1, USO1, CLDN12, CTD-2331H12.5, CPNE3, TMEM167A, BBS10, TRMT13, TMX3, FAM199X, NUP133, CCT8, COPB1, WDR75, TSN, AC008746.5, RANBP6,
DCPH1, YWHAZ, API5, ETAA1, MAL2, NUDT21, SDAD1, ZNF146, CBX1, STAMBP, SLC35F2, DMRT2, CAMSAP2, NARS1, SLC30A9, CLTC, PKN2, U2SURP, TPD52L2, DCUN1D5, GNG12, APP, ADAM9, TCFL5, SRPK1,
PSMC6, ALKBH8, NAA50, TFAM, GPR107, COPB2, GOPC, RRN3, POLR2B, CCT6P4, ITGAV, ACBD3, CSDE1, GTF3C3, DPY19L4, CHD4, RPE, OCRL, PRRC1, OSBP, IPO7, DLAT, CDC23, EIF3H, TMEM237,
PIP4K2B, LRATD2, MAGEF1, LRRC39, CCDC47, RP11-142L4.3, LRRC40, ZBTB41, IFT70A, ELMOD2, FAM168B, AZIN1, MAP9, MSANTD4, KCTD3, DROSHA, PCDHB5, ATP13A3, NSF, MORF4L2, ACTR2, LSM14B, MSL3B, AASDHPPT, NUP160,
CDK6, TM9SF3, TAS2R42, RPL6, PRKCI, HTATSF1, UNC119B, NDC1, TSPYL5, ABCE1, UBA5, UBXN4, SEPTIN10, C5orf24, RP11-110I1.5, AGPS, CBX3, PRKAA1, DLG1, GALNT7, MLEC, RP11-529F4.1, NRDC, ZW10, MAST2,
NBR1, TMED7, ESRP1, BIRC2, CTAGE15, GANAB, DLG3, HDLBP, GFM2, GNPNAT1, ZNF664, DHX40, KDM1A, IMPACT, FBXO32, DNAJC13, ZBTB33, SELENOI, TOPBP1, MMADHC, SCRN1, GAL, GID8, DHX33, ZRANB2,
YWHAG, MAP4K4, ALDH18A1, XPO1, PCMTD2, EXT2, TARDBP, HNRNPU, DEK, KLHL12, TWF1, ARL1, TIGD2, HS2ST1, CUL4B, BCAT1, MMUT, BTBD8, BUD13, FAM120A, SLC25A12, SSB, FZD6, KDM4A, COPA,
SEPTIN8, CANX, EPCAM, DENR, JPT2, SMIM15, ENAH, ELP1, ZNF239, RAB3GAP1, DHX32, FXR1, AC084219.2, ADO, IL13RA1, TSLIG3A, TAS1R3, YES1, GABPA, NPEPPS, GNAT3, PSMD5, SOCS4, CCDC82, HLTF,
HIF1A, ZNF512B, UBE3A, MTIF2, SUCLA2, TBX3, EIF4B, CARNMT1, PLS3, CAPRIN1, SUCLG2, KIF5B, HIBADH, PPME1, DCAF12L2, NUS1, CPOX, GOLGA5, DHX15, CAB39, UHMK1, MRGBP, TOMM70, AC009237.11, ZNF41,
ZFP62, GPR180, RFC1, ZBTB26, ATP2C1, ATXN7L3B, EIF4G1, PRELID3B, NFXL1, TAS2R38, ECPAS, RNF169, ARHGAP42, SMIM13, TMEM87B, RCC2, PRR5-ARHGAP8, CREBZF, ALCAM, SRSF1, PARP1, TIPRL, ESYT2, PLAA, KTN1

Transcription factor: JRKL (JRK like)
